NADPH regeneration
Sus scrofa, Gene Ontology annotations

A metabolic process that replenishes the cellular or compartmental pool of NADPH by transfer of reducing equivalents from a donor substrate to NADP+, independent of the route or compartment involved.

Identifier: GO:0006740
Synonyms: NADP (reduced) regeneration; NADPH replenishment; reduced NADP regeneration; reduced nicotinamide adenine dinucleotide phosphate regeneration
Parent terms: is a generation of precursor metabolites and energy; is a NADP+ metabolic process
Child terms with annotated genes: pentose-phosphate shunt (12); pentose-phosphate shunt, oxidative branch (4)
Aspect: biological process
Evidence codes: IBA biological aspect of ancestor; IEA electronic annotation

Genes annotated directly (1):
- NNT (nicotinamide nucleotide transhydrogenase): involved in, IBA

Genes annotated directly: involved in, IEA (4):
- ACO1 (aconitase 1)
- ALDH1L1 (aldehyde dehydrogenase 1 family member L1)
- ALDH1L2 (aldehyde dehydrogenase 1 family member L2)
- PGD (phosphogluconate dehydrogenase)

Further genes annotated to more specific terms (11):
- A0A287B063
- G6PD (glucose-6-phosphate dehydrogenase)
- H6PD (hexose-6-phosphate dehydrogenase/glucose 1-dehydrogenase)
- PGLS (6-phosphogluconolactonase)
- PRPS1 (phosphoribosyl pyrophosphate synthetase 1)
- PRPS2 (phosphoribosyl pyrophosphate synthetase 2)
- RBKS (ribokinase)
- RPE (ribulose-5-phosphate-3-epimerase)
- RPIA (ribose 5-phosphate isomerase A)
- SHPK (sedoheptulokinase)
- TALDO1 (transaldolase 1)
